Organism: Homo sapiens
Source: GenCC gene-disease validity submissions

Genes (1):
- SMARCC2 (SWI/SNF related BAF chromatin remodeling complex subunit C2): definitive (autosomal dominant, Ambry Genetics); definitive (autosomal dominant, Illumina) PMID:23643363 PMID:25590979; strong (autosomal dominant, Labcorp Genetics (formerly Invitae)) PMID:27620904 PMID:30580808; strong (autosomal dominant, PanelApp Australia) PMID:30580808; 1 more

Disease: Coffin-Siris syndrome 8
Identifier: MONDO:0032702
